Organism: Pseudomonas putida KT2440
Source: iModulonDB, dataset precise321
Method: independent component analysis of an RNA expression compendium
Expression variance explained: 0.56%

Member genes:
- PP_2034: conserved membrane protein of unknown function [Carbohydrate transport and metabolism]
- benE-I (PP_2035): benzoate transport protein [Secondary metabolites biosynthesis, transport, and catabolism]
- PP_2036: putative 4-hydroxy-tetrahydrodipicolinate synthase [Amino acid transport and metabolism]
- PP_2037: putative Aldolase [Carbohydrate transport and metabolism]

iModulon: PP_2034-7 iModulon
Function: Benzoate catabolism
Category: Carbon
